Organism: Homo sapiens
Source: GTRD 20.06 (part 11 of 13)
Method: at least one ChIP-seq meta-cluster of the factor in the promoter, -1000 to +100 bp from the transcription start site

Bound genes, continued:
PLEKHA6, PLEKHA7, PLEKHA8, PLEKHA8P1, PLEKHB1, PLEKHB2, PLEKHB2P1, PLEKHD1, PLEKHF1, PLEKHF2, PLEKHG1, PLEKHG2, PLEKHG3, PLEKHG4, PLEKHG4B, PLEKHG5, PLEKHG6, PLEKHG7, PLEKHH1, PLEKHH2, PLEKHH3, PLEKHJ1, PLEKHM1, PLEKHM1P1, PLEKHM2,
PLEKHM3, PLEKHN1, PLEKHO1, PLEKHO2, PLEKHS1, PLET1, PLG, PLGRKT, PLIN1, PLIN2, PLIN3, PLIN4, PLIN5, PLK1, PLK2, PLK3, PLK4, PLK5, PLLP, PLOD1, PLOD2, PLOD3, PLP1, PLP2, PLPBP,
PLPP1, PLPP2, PLPP3, PLPP4, PLPP5, PLPP6, PLPP7, PLPPR1, PLPPR2, PLPPR3, PLPPR4, PLPPR5, PLPPR5-AS1, PLRG1, PLS1, PLS3, PLS3-AS1, PLSCR1, PLSCR2, PLSCR3, PLSCR4, PLSCR4P1, PLSCR5, PLTP, PLVAP,
PLXDC1, PLXDC2, PLXNA1, PLXNA2, PLXNA3, PLXNA4, PLXNA4-AS2, PLXNB1, PLXNB2, PLXNB3, PLXNC1, PLXNC1-AS1, PLXND1, PM20D1, PM20D2, PMAIP1, PMCH, PMEL, PMEPA1, PMF1, PMF1-BGLAP, PMFBP1, PML, PMM1, PMP22,
PMPCA, PMPCB, PMS1, PMS2, PMS2CL, PMS2P1, PMS2P2, PMS2P3, PMS2P4, PMS2P7, PMVK, PNCK, PNISR, PNKD, PNKP, PNLDC1, PNLIP, PNLIPRP1, PNLIPRP3, PNMA1, PNMA2, PNMA3, PNMA8A, PNMA8B, PNMA8C,
PNMT, PNN, PNN-AS1, PNO1, PNOC, PNP, PNPLA1, PNPLA2, PNPLA3, PNPLA4, PNPLA5, PNPLA6, PNPLA7, PNPLA8, PNPO, PNPT1, PNRC1, PNRC1-DT, PNRC2, POC1A, POC1B-GALNT4, POC5, PODN, PODNL1, PODXL,
PODXL2, POF1B, POFUT1, POFUT2, POFUT3, POFUT4, POGK, POGLUT1, POGLUT2, POGLUT3, POGZ, POLA1, POLA2, POLB, POLD1, POLD2, POLD3, POLD4, POLDIP2, POLDIP3, POLE, POLE2, POLE3, POLE4, POLE4P1,
POLG, POLG-DT, POLG2, POLH, POLI, POLK, POLL, POLM, POLN, POLQ, POLR1A, POLR1B, POLR1C, POLR1E, POLR1F, POLR1G, POLR1H, POLR1HASP, POLR2B, POLR2C, POLR2D, POLR2E, POLR2F, POLR2F-AS1, POLR2G,
POLR2H, POLR2I, POLR2J, POLR2J2, POLR2J2-UPK3BL1, POLR2J3-UPK3BL2, POLR2J4, POLR2K, POLR2L, POLR2LP1, POLR2M, POLR3A, POLR3B, POLR3C, POLR3D, POLR3E, POLR3F, POLR3G, POLR3GL, POLR3H, POLR3K, POLRMT, POLRMTP1, POM121, POM121C,
POM121L2, POMGNT1, POMGNT2, POMK, POMP, POMT1, POMT2, POMZP3, PON1, PON2, PON3, POP1, POP4, POP5, POP7, POPDC1, POPDC1-AS1, POPDC2, POPDC3, POR, PORCN, PORCN-DT, POSTN, POT1, POTEF,
POU2AF1, POU2AF3, POU2F1, POU2F2, POU2F3, POU2F3-AS1, POU3F1, POU3F2, POU3F3, POU4F1, POU4F2, POU4F3, POU5F1, POU6F1, POU6F2, POU6F2-AS1, PP12613, PPA1, PPA2, PPAN, PPAN-P2RY11, PPARA, PPARD, PPARG, PPARGC1A,
PPARGC1B, PPAT, PPBPP1, PPBPP2, PPCDC, PPCS, PPDPF, PPDPFL, PPEF1, PPEF1-AS1, PPFIA1, PPFIA1P1, PPFIA2, PPFIA3, PPFIA4, PPFIBP1, PPFIBP2, PPHLN1, PPIA, PPIAP36, PPIAP46, PPIAP48, PPIAP49, PPIAP51, PPIAP52,
PPIAP63, PPIAP64, PPIAP68, PPIAP76, PPIAP83, PPIAP93, PPIB, PPIC, PPID, PPIE, PPIEL, PPIF, PPIG, PPIH, PPIL1, PPIL2, PPIL3, PPIL4, PPIL6, PPIP5K2, PPL, PPM1A, PPM1B, PPM1D, PPM1E,
PPM1F, PPM1G, PPM1H, PPM1J, PPM1K, PPM1K-DT, PPM1L, PPM1M, PPM1N, PPME1, PPOX, PPP1CA, PPP1CB, PPP1CC, PPP1R10, PPP1R11, PPP1R12A, PPP1R12A-AS1, PPP1R12B, PPP1R12C, PPP1R13B, PPP1R13B-DT, PPP1R13L, PPP1R14A, PPP1R14B,
PPP1R14B-AS1, PPP1R14C, PPP1R15A, PPP1R15B, PPP1R16A, PPP1R16B, PPP1R17, PPP1R18, PPP1R1A, PPP1R1B, PPP1R1C, PPP1R2, PPP1R21, PPP1R26, PPP1R26-AS1, PPP1R27, PPP1R35, PPP1R35-AS1, PPP1R36, PPP1R37, PPP1R3A, PPP1R3B, PPP1R3C, PPP1R3D, PPP1R3E,
PPP1R3F, PPP1R3G, PPP1R42, PPP1R7, PPP1R8, PPP1R9A, PPP1R9A-AS1, PPP1R9B, PPP2CA, PPP2CB, PPP2R1A, PPP2R1B, PPP2R2A, PPP2R2B, PPP2R2B-IT1, PPP2R2C, PPP2R2D, PPP2R3A, PPP2R3B, PPP2R3C, PPP2R5A, PPP2R5B, PPP2R5C, PPP2R5CP, PPP2R5D,
PPP2R5E, PPP3CA, PPP3CA-DT, PPP3CB, PPP3CB-AS1, PPP3CC, PPP3R1, PPP4C, PPP4R1, PPP4R2, PPP4R3A, PPP4R3B, PPP4R3B-DT, PPP4R4, PPP5C, PPP5D1P, PPP6C, PPP6R1, PPP6R2, PPP6R3, PPRC1, PPT1, PPT2, PPT2-EGFL8, PPTC7,
PPWD1, PQBP1, PRAC1, PRAC2, PRADC1, PRADX, PRAF2, PRAG1, PRAM1, PRAME, PRAME-AS, PRANCR, PRAP1, PRC1, PRCC, PRCD, PRCP, PRDM1, PRDM10, PRDM10-DT, PRDM11, PRDM12, PRDM13, PRDM14, PRDM15,
PRDM16, PRDM16-DT, PRDM2, PRDM4, PRDM5, PRDM6, PRDM6-AS1, PRDM7, PRDM8, PRDM8-AS1, PRDM9, PRDX1, PRDX2, PRDX3, PRDX3P3, PRDX4, PRDX5, PRDX6, PREB, PRECSIT, PRELID1, PRELID1P7, PRELID2, PRELID3A, PRELID3B,
PRELID3BP5, PRELP, PREP, PREPL, PREX1, PREX2, PRF1, PRG2, PRG4, PRH1, PRH1-PRR4, PRICKLE1, PRICKLE2, PRICKLE2-AS1, PRICKLE2-AS3, PRICKLE2-DT, PRICKLE3, PRICKLE4, PRIM1, PRIM2, PRIMA1, PRIMPOL, PRKAA1, PRKAA2, PRKAB1,
PRKAB1-AS1, PRKAB2, PRKACA, PRKACB, PRKAG1, PRKAG2, PRKAG2-AS2, PRKAG3, PRKAR1A, PRKAR1B, PRKAR1B-AS1, PRKAR1B-AS2, PRKAR2A, PRKAR2A-AS1, PRKAR2B, PRKCA, PRKCB, PRKCD, PRKCE, PRKCG, PRKCH, PRKCH-AS1, PRKCH-AS2, PRKCI, PRKCQ,
PRKCQ-AS1, PRKCSH, PRKCZ, PRKCZ-DT, PRKD1, PRKD2, PRKD3, PRKD3-DT, PRKDC, PRKG1, PRKG1-AS1, PRKG2, PRKG2-AS1, PRKN, PRKRA, PRKRIP1, PRKX, PRKX-AS1, PRKY, PRLHR, PRLR, PRM1, PRM2, PRM3, PRMT1,
PRMT2, PRMT2IP, PRMT3, PRMT5, PRMT5-DT, PRMT6, PRMT7, PRMT8, PRMT9, PRNCR1, PRND, PRNP, PRNT, PRO1804, PROB1, PROC, PROCA1, PROCR, PRODHLP, PROK2, PROKR1, PROKR2, PROM1, PROM2, PROP1,
PRORP, PRORSD1P, PROS1, PROSER1, PROSER2, PROSER2-AS1, PROSER3, PROX1, PROX1-AS1, PROX2, PRP4K, PRPF18, PRPF19, PRPF3, PRPF31, PRPF38A, PRPF38AP2, PRPF38B, PRPF39, PRPF39-DT, PRPF4, PRPF40A, PRPF40B, PRPF6, PRPF8,
PRPH, PRPS1, PRPS2, PRPSAP1, PRPSAP2, PRR11, PRR12, PRR13, PRR14, PRR14L, PRR15, PRR15L, PRR16, PRR18, PRR19, PRR25, PRR27, PRR29, PRR29-AS1, PRR3, PRR35, PRR36, PRR4, PRR5, PRR5-ARHGAP8,
PRR5L, PRR7, PRR9, PRRC1, PRRC2A, PRRC2B, PRRC2C, PRRG1, PRRG2, PRRG3, PRRG4, PRRT1, PRRT1B, PRRT2, PRRT3, PRRT3-AS1, PRRT4, PRRX1, PRRX2, PRSS1, PRSS12, PRSS16, PRSS2, PRSS21, PRSS22,
PRSS23, PRSS27, PRSS29P, PRSS3, PRSS30P, PRSS33, PRSS35, PRSS36, PRSS3P1, PRSS3P3, PRSS41, PRSS48, PRSS51, PRSS56, PRSS57, PRSS8, PRTFDC1, PRTG, PRTN3, PRUNE1, PRUNE2, PRX, PRXL2A, PRXL2B, PRXL2C,
PSAP, PSAPL1, PSAT1, PSAT1P3, PSCA, PSD, PSD2, PSD2-AS1, PSD3, PSD3-AS1, PSD4, PSEN1, PSEN2, PSENEN, PSG1, PSG10P, PSG11, PSG2, PSG3, PSG4, PSG5, PSG6, PSG7, PSG8, PSG9,
PSIP1, PSKH1, PSKH2, PSMA1, PSMA2, PSMA2P3, PSMA3, PSMA3-AS1, PSMA4, PSMA5, PSMA6, PSMA7, PSMB1, PSMB10, PSMB11, PSMB2, PSMB3, PSMB4, PSMB5, PSMB6, PSMB7, PSMB8, PSMB8-AS1, PSMB9, PSMC1,
PSMC1P11, PSMC1P3, PSMC2, PSMC3, PSMC3IP, PSMC3P1, PSMC4, PSMC5, PSMC6, PSMD1, PSMD10, PSMD11, PSMD12, PSMD13, PSMD14, PSMD14-DT, PSMD2, PSMD3, PSMD4, PSMD5, PSMD6, PSMD6-AS1, PSMD7, PSMD7-DT, PSMD8,
PSMD9, PSME1, PSME2, PSME2P2, PSME2P3, PSME3, PSME3IP1, PSME4, PSMF1, PSMG1, PSMG2, PSMG3, PSMG3-AS1, PSMG4, PSORS1C1, PSORS1C2, PSPC1, PSPC1P2, PSPH, PSPN, PSRC1, PSTK, PSTPIP1, PSTPIP2, PTAFR,
PTAR1, PTBP1, PTBP2, PTBP3, PTCD1, PTCD2, PTCD3, PTCH1, PTCH2, PTCHD1, PTCHD4, PTCSC2, PTDSS1, PTDSS2, PTEN, PTENP1, PTENP1-AS, PTER, PTF1A, PTGDR, PTGDR2, PTGDS, PTGER1, PTGER2, PTGER3,
PTGER4, PTGER4P2-CDK2AP2P2, PTGES, PTGES2, PTGES2-DT, PTGES3, PTGES3L, PTGES3L-AARSD1, PTGFR, PTGFRN, PTGIR, PTGIS, PTGR1, PTGR2, PTGR3, PTGS1, PTGS2, PTH1R, PTH2, PTH2R, PTHLH, PTK2, PTK2B, PTK6, PTK7,
PTMA, PTMS, PTOV1, PTOV1-AS1, PTP4A1, PTP4A2, PTP4A3, PTPA, PTPDC1, PTPMT1, PTPN1, PTPN11, PTPN12, PTPN13, PTPN14, PTPN18, PTPN2, PTPN20, PTPN21, PTPN22, PTPN23, PTPN23-DT, PTPN3, PTPN4, PTPN5,
PTPN6, PTPN7, PTPN9, PTPRA, PTPRB, PTPRC, PTPRC-AS1, PTPRCAP, PTPRD, PTPRD-AS1, PTPRD-DT, PTPRE, PTPRF, PTPRG, PTPRG-AS1, PTPRH, PTPRJ, PTPRK, PTPRM, PTPRN, PTPRN2, PTPRO, PTPRQ, PTPRR, PTPRS,
PTPRT, PTPRT-DT, PTPRU, PTPRVP, PTPRZ1, PTRH1, PTRH2, PTRHD1, PTS, PTTG1, PTTG1IP, PTX3, PUDP, PUF60, PUM1, PUM2, PUM3, PURA, PURB, PURG, PURPL, PUS1, PUS10, PUS3, PUS7,
PUS7L, PUSL1, PVALB, PVALEF, PVR, PVRIG, PVT1, PWP1, PWP2, PWWP2A, PWWP2B, PWWP3A, PWWP3B, PXDC1, PXDN, PXDNL, PXK, PXMP2, PXMP4, PXN, PXN-AS1, PXT1, PXYLP1, PYCARD, PYCARD-AS1,
PYCR1, PYCR2, PYCR3, PYDC1, PYDC2, PYGB, PYGL, PYGM, PYGO1, PYGO2, PYHIN1, PYM1, PYROXD1, PYROXD2, PYURF, PYY, PYY2, PZP, QARS1, QDPR, QKI, QNG1, QPCT, QPCTL, QPRT,
QRFP, QRFPR, QRICH1, QRICH2, QRSL1, QRSL1P1, QSER1, QSOX1, QSOX2, QTGAL, QTMAN, QTMAN-AS1, QTRT1, QTRT2, R3HCC1, R3HCC1L, R3HDM1, R3HDM2, R3HDM2-DT, R3HDM4, R3HDML, R3HDML-AS1, RAB10, RAB11A, RAB11B,
RAB11B-AS1, RAB11FIP1, RAB11FIP2, RAB11FIP3, RAB11FIP4, RAB11FIP5, RAB12, RAB13, RAB14, RAB15, RAB17, RAB17-DT, RAB18, RAB19, RAB1A, RAB1B, RAB20, RAB21, RAB22A, RAB23, RAB24, RAB25, RAB26, RAB27A, RAB27B,
RAB28, RAB29, RAB2A, RAB2B, RAB30, RAB30-DT, RAB31, RAB32, RAB33A, RAB33B, RAB33B-AS1, RAB34, RAB35, RAB35-AS1, RAB36, RAB37, RAB38, RAB39A, RAB39B, RAB3A, RAB3B, RAB3C, RAB3D, RAB3GAP1, RAB3GAP2,
RAB3IL1, RAB3IP, RAB3IP-DT, RAB40A, RAB40B, RAB40C, RAB42, RAB43, RAB44, RAB4A, RAB4A-AS1, RAB4B, RAB5A, RAB5B, RAB5C, RAB5IF, RAB6A, RAB6B, RAB6C, RAB6C-AS1, RAB6D, RAB7A, RAB7B, RAB8A, RAB8B,
RAB9A, RAB9B, RABAC1, RABEP1, RABEP2, RABEPK, RABGAP1, RABGAP1L, RABGAP1L-AS1, RABGAP1L-DT, RABGEF1, RABGEF1P1, RABGEF1P2, RABGGTA, RABGGTB, RABIF, RABL2A, RABL2B, RABL3, RABL6, RAC1, RAC2, RAC3, RACGAP1, RACK1,
RAD1, RAD17, RAD18, RAD21, RAD21-AS1, RAD21L1, RAD23A, RAD23B, RAD50, RAD51, RAD51-AS1, RAD51AP1, RAD51AP2, RAD51B, RAD51C, RAD51D, RAD52, RAD54B, RAD54L, RAD54L2, RAD9A, RAD9B, RADIL, RADX, RAE1,
RAET1E, RAET1E-AS1, RAET1G, RAET1K, RAET1L, RAF1, RAG1, RAG2, RAI1, RAI14, RAI2, RALA, RALB, RALBP1, RALGAPA1, RALGAPA1P1, RALGAPA2, RALGAPB, RALGDS, RALGPS1, RALGPS2, RALY, RALYL, RAMAC, RAMP1,
RAMP2, RAMP2-AS1, RAN, RANBP1, RANBP10, RANBP17, RANBP2, RANBP3, RANBP3-DT, RANBP3L, RANBP6, RANBP9, RANGAP1, RANGRF, RAP1A, RAP1B, RAP1GAP, RAP1GAP2, RAP1GAP2-AS1, RAP1GDS1, RAP2A, RAP2B, RAP2C, RAP2C-AS1, RAP2CP1,
RAPGEF1, RAPGEF2, RAPGEF3, RAPGEF4, RAPGEF4-AS1, RAPGEF5, RAPGEF6, RAPGEFL1, RAPH1, RAPSN, RARA, RARA-AS1, RARB, RARG, RARRES1, RARRES2, RARRES2P10, RARS1, RARS2, RASA1, RASA2, RASA2-IT1, RASA3, RASA4, RASA4B,
RASAL1, RASAL2, RASAL2-AS1, RASAL3, RASD1, RASD2, RASEF, RASGEF1A, RASGEF1B, RASGEF1C, RASGRF1, RASGRF2, RASGRP1, RASGRP2, RASGRP3, RASGRP4, RASIP1, RASL10A, RASL10B, RASL11A, RASL11B, RASL12, RASSF1, RASSF1-AS1, RASSF10,
RASSF2, RASSF3, RASSF3-AS1, RASSF4, RASSF5, RASSF6, RASSF7, RASSF8, RASSF8-AS1, RASSF9, RAVER1, RAVER2, RAX, RB1, RB1-DT, RB1CC1, RBAK, RBAK-RBAKDN, RBAKDN, RBBP4, RBBP5, RBBP6, RBBP7, RBBP8, RBBP8-AS1,
RBBP8NL, RBBP8P2, RBBP9, RBCK1, RBFA, RBFADN, RBFOX1, RBFOX2, RBFOX3, RBIS, RBISP6, RBKS, RBL1, RBL2, RBM10, RBM11, RBM11P1, RBM12, RBM12B, RBM12B-AS1, RBM12B-DT, RBM14, RBM14-RBM4, RBM15, RBM15-AS1,
RBM15B, RBM17, RBM18, RBM19, RBM20, RBM22, RBM23, RBM24, RBM25, RBM26, RBM26-AS1, RBM27, RBM27-POU4F3, RBM28, RBM3, RBM33, RBM33-DT, RBM34, RBM38, RBM39, RBM4, RBM41, RBM42, RBM43, RBM44,
RBM45, RBM46-AS1, RBM47, RBM48, RBM4B, RBM5, RBM5-AS1, RBM6, RBM7, RBM8A, RBMS1, RBMS2, RBMS3, RBMS3-AS2, RBMS3-AS3, RBMX, RBMX2, RBMX2P1, RBMXL1, RBP1, RBP2, RBP4, RBP5, RBP7, RBPJ,
RBPJL, RBPMS, RBPMS-AS1, RBPMS2, RBSN, RBX1, RC3H1, RC3H1-DT, RC3H2, RCAN1, RCAN2, RCAN2-DT, RCAN3, RCBTB1, RCBTB2, RCC1, RCC1L, RCC2, RCC2-AS1, RCC2P4, RCCD1, RCE1, RCHY1, RCL1, RCN1,
RCN2, RCN3, RCOR1, RCOR2, RCOR3, RCSD1, RCVRN, RD3, RDH10, RDH10-AS1, RDH11, RDH12, RDH13, RDH14, RDH16, RDH5, RDH8, RDM1, RDM1P5, RDUR, RDX, RDXP1, REC8, RECK, RECQL,
RECQL4, RECQL5, REDIC1, REEP1, REEP2, REEP3, REEP4, REEP5, REEP6, REG1A, REG4, REL, REL-DT, RELA, RELB, RELCH, RELL1, RELL2, RELN, RELT, REM1, REM2, REN, RENBP, REP15,
REPIN1, REPIN1-AS1, REPS1, REPS2, RER1, RERE, RERG, RERG-AS1, RERGL, RESF1, RESP18, REST, RET, RETN, RETNLB, RETREG1, RETREG2, RETREG3, RETSAT, REV1, REV3L, REX1BD, REXO1, REXO2, REXO4,
REXO5, RF02164, RFC1, RFC2, RFC3, RFC3P1, RFC4, RFC5, RFESD, RFFL, RFK, RFKP2, RFKP3, RFNG, RFPL2, RFPL3, RFPL3S, RFT1, RFTN1, RFTN2, RFWD3, RFX1, RFX2, RFX2-AS1, RFX3,
RFX4, RFX5, RFX5-AS1, RFX6, RFX7, RFX8, RFXANK, RFXAP, RGCC, RGL1, RGL2, RGL3, RGL4, RGMA, RGMB, RGMB-AS1, RGN, RGP1, RGPD8, RGR, RGS1, RGS10, RGS11, RGS12, RGS13,
RGS14, RGS16, RGS17, RGS18, RGS19, RGS2, RGS20, RGS22, RGS3, RGS4, RGS5, RGS6, RGS7, RGS7BP, RGS8, RGS9, RGS9BP, RGSL1, RHAG, RHBDD1, RHBDD2, RHBDD3, RHBDF1, RHBDF1P1, RHBDF2,
RHBDL1, RHBDL2, RHBDL3, RHBG, RHCE, RHCG, RHD, RHEB, RHEBL1, RHEX, RHNO1, RHOA, RHOB, RHOBTB1, RHOBTB2, RHOBTB2-AS1, RHOBTB3, RHOC, RHOD, RHOF, RHOG, RHOH, RHOJ, RHOQ, RHOQ-AS1,
RHOT1, RHOT1P1, RHOT2, RHOU, RHOV, RHOXF1-AS1, RHOXF1P1, RHPN1, RHPN1-AS1, RHPN2, RIBC1, RIBC2, RIC1, RIC3, RIC3-DT, RIC8A, RIC8B, RICTOR, RIDA, RIF1, RIGI, RIIAD1, RILP, RILPL1, RILPL2,
RIMBP3, RIMKLA, RIMKLB, RIMOC1, RIMS1, RIMS2, RIMS3, RIMS4, RIN1, RIN2, RIN3, RING1, RINL, RINT1, RIOK1, RIOK2, RIOK3, RIOX1, RIOX2, RIPK1, RIPK2, RIPK3, RIPK4, RIPOR1, RIPOR2,
RIPOR3, RIPOR3-AS1, RIPPLY1, RIPPLY2, RIPPLY3, RIT1, RITA1, RLBP1, RLF, RLIG1, RLIM, RLIMP1, RLN1, RLN3, RMC1, RMDN1, RMDN2, RMDN3, RMI1, RMI2, RMND1, RMND5A, RMND5B, RMP24, RMP24P1,
RMP64, RMRP, RMST, RN7SK, RN7SKP103, RN7SKP107, RN7SKP11, RN7SKP110, RN7SKP112, RN7SKP114, RN7SKP119, RN7SKP12, RN7SKP122, RN7SKP123, RN7SKP128, RN7SKP13, RN7SKP134, RN7SKP144, RN7SKP151, RN7SKP152, RN7SKP156, RN7SKP16, RN7SKP160, RN7SKP167, RN7SKP168,
RN7SKP171, RN7SKP175, RN7SKP179, RN7SKP187, RN7SKP190, RN7SKP192, RN7SKP193, RN7SKP194, RN7SKP199, RN7SKP2, RN7SKP202, RN7SKP204, RN7SKP207, RN7SKP220, RN7SKP222, RN7SKP227, RN7SKP233, RN7SKP235, RN7SKP239, RN7SKP24, RN7SKP241, RN7SKP242, RN7SKP247, RN7SKP248, RN7SKP250,
RN7SKP253, RN7SKP260, RN7SKP276, RN7SKP286, RN7SKP288, RN7SKP289, RN7SKP297, RN7SKP30, RN7SKP37, RN7SKP38, RN7SKP4, RN7SKP40, RN7SKP44, RN7SKP57, RN7SKP58, RN7SKP6, RN7SKP60, RN7SKP8, RN7SKP80, RN7SKP9, RN7SKP91, RN7SKP92, RN7SKP94, RN7SKP97, RN7SKP98,
RN7SL1, RN7SL101P, RN7SL105P, RN7SL108P, RN7SL116P, RN7SL126P, RN7SL127P, RN7SL138P, RN7SL141P, RN7SL144P, RN7SL145P, RN7SL150P, RN7SL153P, RN7SL156P, RN7SL160P, RN7SL172P, RN7SL173P, RN7SL176P, RN7SL178P, RN7SL181P, RN7SL182P, RN7SL183P, RN7SL187P, RN7SL198P, RN7SL2,
RN7SL208P, RN7SL209P, RN7SL211P, RN7SL230P, RN7SL237P, RN7SL23P, RN7SL241P, RN7SL248P, RN7SL251P, RN7SL258P, RN7SL260P, RN7SL263P, RN7SL26P, RN7SL273P, RN7SL275P, RN7SL279P, RN7SL288P, RN7SL296P, RN7SL299P, RN7SL3, RN7SL307P, RN7SL30P, RN7SL311P, RN7SL316P, RN7SL322P,
RN7SL326P, RN7SL329P, RN7SL332P, RN7SL333P, RN7SL336P, RN7SL33P, RN7SL342P, RN7SL346P, RN7SL353P, RN7SL356P, RN7SL359P, RN7SL363P, RN7SL369P, RN7SL36P, RN7SL371P, RN7SL380P, RN7SL382P, RN7SL387P, RN7SL38P, RN7SL390P, RN7SL391P, RN7SL395P, RN7SL404P, RN7SL408P, RN7SL413P,
RN7SL417P, RN7SL418P, RN7SL41P, RN7SL420P, RN7SL429P, RN7SL434P, RN7SL441P, RN7SL444P, RN7SL446P, RN7SL449P, RN7SL454P, RN7SL45P, RN7SL466P, RN7SL471P, RN7SL473P, RN7SL494P, RN7SL496P, RN7SL499P, RN7SL49P, RN7SL505P, RN7SL50P, RN7SL519P, RN7SL51P, RN7SL521P, RN7SL524P,
RN7SL525P, RN7SL531P, RN7SL535P, RN7SL538P, RN7SL541P, RN7SL555P, RN7SL556P, RN7SL557P, RN7SL564P, RN7SL569P, RN7SL570P, RN7SL574P, RN7SL575P, RN7SL57P, RN7SL592P, RN7SL600P, RN7SL605P, RN7SL606P, RN7SL614P, RN7SL615P, RN7SL624P, RN7SL635P, RN7SL636P, RN7SL63P, RN7SL646P,
RN7SL653P, RN7SL657P, RN7SL665P, RN7SL668P, RN7SL672P, RN7SL677P, RN7SL678P, RN7SL684P, RN7SL685P, RN7SL688P, RN7SL68P, RN7SL691P, RN7SL692P, RN7SL697P, RN7SL698P, RN7SL69P, RN7SL700P, RN7SL704P, RN7SL709P, RN7SL713P, RN7SL715P, RN7SL719P, RN7SL724P, RN7SL72P, RN7SL734P,
RN7SL735P, RN7SL736P, RN7SL737P, RN7SL738P, RN7SL741P, RN7SL744P, RN7SL749P, RN7SL752P, RN7SL75P, RN7SL760P, RN7SL761P, RN7SL769P, RN7SL76P, RN7SL774P, RN7SL784P, RN7SL786P, RN7SL78P, RN7SL79P, RN7SL813P, RN7SL814P, RN7SL815P, RN7SL823P, RN7SL824P, RN7SL832P, RN7SL854P,
RN7SL862P, RN7SL863P, RN7SL89P, RNA5-8SP2, RNA5-8SP5, RNA5-8SP7, RNA5S11, RNA5S12, RNA5S13, RNA5S17, RNA5S6, RNA5S9, RNA5SP101, RNA5SP103, RNA5SP107, RNA5SP113, RNA5SP114, RNA5SP116, RNA5SP119, RNA5SP120, RNA5SP122, RNA5SP125, RNA5SP130, RNA5SP131, RNA5SP139,
RNA5SP144, RNA5SP145, RNA5SP146, RNA5SP147, RNA5SP152, RNA5SP155, RNA5SP156, RNA5SP158, RNA5SP160, RNA5SP168, RNA5SP174, RNA5SP175, RNA5SP178, RNA5SP18, RNA5SP180, RNA5SP184, RNA5SP187, RNA5SP189, RNA5SP19, RNA5SP194, RNA5SP195, RNA5SP196, RNA5SP198, RNA5SP20, RNA5SP201,
RNA5SP204, RNA5SP207, RNA5SP208, RNA5SP21, RNA5SP210, RNA5SP212, RNA5SP219, RNA5SP22, RNA5SP220, RNA5SP221, RNA5SP222, RNA5SP234, RNA5SP235, RNA5SP236, RNA5SP237, RNA5SP240, RNA5SP241, RNA5SP242, RNA5SP243, RNA5SP245, RNA5SP257, RNA5SP259, RNA5SP273, RNA5SP274, RNA5SP275,
RNA5SP277, RNA5SP278, RNA5SP282, RNA5SP283, RNA5SP284, RNA5SP29, RNA5SP294, RNA5SP295, RNA5SP298, RNA5SP304, RNA5SP323, RNA5SP324, RNA5SP331, RNA5SP333, RNA5SP334, RNA5SP344, RNA5SP351, RNA5SP362, RNA5SP363, RNA5SP368, RNA5SP371, RNA5SP38, RNA5SP380, RNA5SP387, RNA5SP39,
RNA5SP390, RNA5SP392, RNA5SP40, RNA5SP400, RNA5SP402, RNA5SP41, RNA5SP410, RNA5SP425, RNA5SP429, RNA5SP430, RNA5SP431, RNA5SP432, RNA5SP434, RNA5SP436, RNA5SP44, RNA5SP440, RNA5SP442, RNA5SP446, RNA5SP448, RNA5SP449, RNA5SP452, RNA5SP456, RNA5SP46, RNA5SP460, RNA5SP463,
RNA5SP467, RNA5SP470, RNA5SP478, RNA5SP480, RNA5SP481, RNA5SP486, RNA5SP488, RNA5SP490, RNA5SP491, RNA5SP492, RNA5SP493, RNA5SP499, RNA5SP500, RNA5SP502, RNA5SP51, RNA5SP519, RNA5SP528, RNA5SP530, RNA5SP531, RNA5SP54, RNA5SP55, RNA5SP60, RNA5SP62, RNA5SP63, RNA5SP71,
RNA5SP72, RNA5SP74, RNA5SP75, RNA5SP78, RNA5SP85, RNA5SP89, RNA5SP90, RNA5SP96, RNASE1, RNASE11, RNASE13, RNASE2, RNASE3, RNASE4, RNASE6, RNASE7, RNASE8, RNASEH1, RNASEH1-DT, RNASEH1P2, RNASEH2A, RNASEH2B, RNASEH2C, RNASEK, RNASEK-C17orf49,
RNASEL, RNASET2, RND1, RND2, RND3, RNF10, RNF103, RNF103-CHMP3, RNF11, RNF111, RNF112, RNF113A, RNF114, RNF115, RNF121, RNF122, RNF123, RNF125, RNF126, RNF126P1, RNF128, RNF13, RNF130, RNF135, RNF138,
RNF138P2, RNF139, RNF139-DT, RNF14, RNF141, RNF144A, RNF144B, RNF145, RNF146, RNF149, RNF150, RNF151, RNF152, RNF157, RNF157-AS1, RNF166, RNF167, RNF168, RNF169, RNF17, RNF170, RNF175, RNF180, RNF181, RNF182,
RNF183, RNF185, RNF187, RNF19A, RNF19B, RNF2, RNF20, RNF207, RNF208, RNF212, RNF212B, RNF213, RNF213-AS1, RNF214, RNF215, RNF216, RNF216P1, RNF217, RNF217-AS1, RNF220, RNF222, RNF223, RNF224, RNF225, RNF227,
RNF24, RNF25, RNF26, RNF31, RNF32, RNF32-DT, RNF34, RNF38, RNF39, RNF4, RNF40, RNF41, RNF43, RNF44, RNF5, RNF6, RNF7, RNF8, RNFT1, RNFT1-DT, RNFT2, RNGTT, RNH1, RNLS, RNMT,
RNPC3, RNPC3-DT, RNPEP, RNPEPL1, RNPS1, RNU1-1, RNU1-103P, RNU1-108P, RNU1-109P, RNU1-119P, RNU1-123P, RNU1-125P, RNU1-134P, RNU1-136P, RNU1-151P, RNU1-154P, RNU1-155P, RNU1-19P, RNU1-2, RNU1-23P, RNU1-30P, RNU1-32P, RNU1-36P, RNU1-38P, RNU1-46P,
RNU1-5P, RNU1-62P, RNU1-6P, RNU1-74P, RNU1-77P, RNU1-80P, RNU1-8P, RNU11, RNU11-2P, RNU11-5P, RNU11-6P, RNU12, RNU2-11P, RNU2-12P, RNU2-13P, RNU2-17P, RNU2-19P, RNU2-2, RNU2-20P, RNU2-23P, RNU2-24P, RNU2-25P, RNU2-32P, RNU2-33P, RNU2-34P,
RNU2-37P, RNU2-43P, RNU2-49P, RNU2-4P, RNU2-51P, RNU2-52P, RNU2-63P, RNU2-6P, RNU2-71P, RNU2-72P, RNU2-8P, RNU4-1, RNU4-13P, RNU4-14P, RNU4-15P, RNU4-17P, RNU4-18P, RNU4-2, RNU4-20P, RNU4-24P, RNU4-25P, RNU4-26P, RNU4-31P, RNU4-37P, RNU4-39P,
RNU4-40P, RNU4-41P, RNU4-47P, RNU4-49P, RNU4-55P, RNU4-60P, RNU4-63P, RNU4-64P, RNU4-72P, RNU4-73P, RNU4-75P, RNU4-83P, RNU4-86P, RNU4-89P, RNU4-91P, RNU4-92P, RNU4-9P, RNU4ATAC, RNU4ATAC11P, RNU4ATAC16P, RNU4ATAC18P, RNU5A-1, RNU5A-8P, RNU5B-1, RNU5B-4P,
RNU5D-1, RNU5E-1, RNU5E-4P, RNU5E-6P, RNU5E-9P, RNU5F-1, RNU5F-2P, RNU5F-4P, RNU5F-7P, RNU5F-8P, RNU6-1, RNU6-1008P, RNU6-1013P, RNU6-1016P, RNU6-1017P, RNU6-101P, RNU6-1020P, RNU6-1021P, RNU6-1028P, RNU6-1031P, RNU6-1034P, RNU6-1039P, RNU6-103P, RNU6-1051P, RNU6-1055P,
RNU6-105P, RNU6-1061P, RNU6-1066P, RNU6-1067P, RNU6-1068P, RNU6-1069P, RNU6-1073P, RNU6-1074P, RNU6-107P, RNU6-1080P, RNU6-1095P, RNU6-1096P, RNU6-1104P, RNU6-1105P, RNU6-1106P, RNU6-1110P, RNU6-1112P, RNU6-1115P, RNU6-1116P, RNU6-1128P, RNU6-112P, RNU6-1131P, RNU6-1137P, RNU6-1141P, RNU6-1145P,
RNU6-1146P, RNU6-114P, RNU6-1152P, RNU6-1158P, RNU6-1160P, RNU6-1170P, RNU6-1175P, RNU6-1177P, RNU6-117P, RNU6-1181P, RNU6-1183P, RNU6-1186P, RNU6-1187P, RNU6-1188P, RNU6-118P, RNU6-1190P, RNU6-1195P, RNU6-1201P, RNU6-1203P, RNU6-1205P, RNU6-1209P, RNU6-1213P, RNU6-1216P, RNU6-1219P, RNU6-121P,
RNU6-1220P, RNU6-1223P, RNU6-1227P, RNU6-122P, RNU6-1230P, RNU6-1231P, RNU6-1233P, RNU6-1236P, RNU6-1247P, RNU6-1248P, RNU6-1257P, RNU6-1258P, RNU6-1262P, RNU6-1272P, RNU6-1275P, RNU6-1276P, RNU6-1290P, RNU6-1291P, RNU6-1298P, RNU6-1299P, RNU6-1300P, RNU6-1301P, RNU6-1306P, RNU6-1307P, RNU6-1309P,
RNU6-1314P, RNU6-1317P, RNU6-1320P, RNU6-1322P, RNU6-1324P, RNU6-1327P, RNU6-1336P, RNU6-1337P, RNU6-135P, RNU6-143P, RNU6-145P, RNU6-147P, RNU6-15P, RNU6-163P, RNU6-169P, RNU6-16P, RNU6-170P, RNU6-171P, RNU6-172P, RNU6-173P, RNU6-174P, RNU6-176P, RNU6-178P, RNU6-180P, RNU6-188P,
RNU6-189P, RNU6-195P, RNU6-197P, RNU6-2, RNU6-201P, RNU6-202P, RNU6-205P, RNU6-20P, RNU6-218P, RNU6-220P, RNU6-223P, RNU6-228P, RNU6-22P, RNU6-230P, RNU6-237P, RNU6-240P, RNU6-243P, RNU6-245P, RNU6-246P, RNU6-24P, RNU6-251P, RNU6-260P, RNU6-263P, RNU6-268P, RNU6-269P,
RNU6-270P, RNU6-271P, RNU6-277P, RNU6-279P, RNU6-284P, RNU6-285P, RNU6-287P, RNU6-288P, RNU6-293P, RNU6-295P, RNU6-299P, RNU6-300P, RNU6-304P, RNU6-307P, RNU6-312P, RNU6-313P, RNU6-316P, RNU6-321P, RNU6-323P, RNU6-324P, RNU6-327P, RNU6-331P, RNU6-335P, RNU6-344P, RNU6-347P,
RNU6-351P, RNU6-360P, RNU6-363P, RNU6-364P, RNU6-365P, RNU6-369P, RNU6-378P, RNU6-37P, RNU6-384P, RNU6-390P, RNU6-394P, RNU6-397P, RNU6-398P, RNU6-400P, RNU6-401P, RNU6-403P, RNU6-406P, RNU6-409P, RNU6-40P, RNU6-411P, RNU6-430P, RNU6-431P, RNU6-433P, RNU6-435P, RNU6-437P,
RNU6-438P, RNU6-444P, RNU6-448P, RNU6-44P, RNU6-450P, RNU6-463P, RNU6-466P, RNU6-469P, RNU6-470P, RNU6-471P, RNU6-479P, RNU6-481P, RNU6-485P, RNU6-48P, RNU6-490P, RNU6-491P, RNU6-494P, RNU6-495P, RNU6-497P, RNU6-501P, RNU6-502P, RNU6-506P, RNU6-520P, RNU6-522P, RNU6-523P,
RNU6-531P, RNU6-535P, RNU6-540P, RNU6-551P, RNU6-553P, RNU6-554P, RNU6-559P, RNU6-55P, RNU6-560P, RNU6-563P, RNU6-564P, RNU6-565P, RNU6-566P, RNU6-567P, RNU6-570P, RNU6-572P, RNU6-575P, RNU6-579P, RNU6-584P, RNU6-586P, RNU6-593P, RNU6-599P, RNU6-601P, RNU6-602P, RNU6-606P,
RNU6-612P, RNU6-616P, RNU6-618P, RNU6-620P, RNU6-621P, RNU6-623P, RNU6-628P, RNU6-637P, RNU6-638P, RNU6-63P, RNU6-643P, RNU6-652P, RNU6-653P, RNU6-65P, RNU6-66P, RNU6-678P, RNU6-681P, RNU6-682P, RNU6-684P, RNU6-696P, RNU6-7, RNU6-702P, RNU6-707P, RNU6-709P, RNU6-715P,
RNU6-720P, RNU6-722P, RNU6-724P, RNU6-728P, RNU6-730P, RNU6-733P, RNU6-735P, RNU6-743P, RNU6-744P, RNU6-748P, RNU6-74P, RNU6-750P, RNU6-752P, RNU6-758P, RNU6-765P, RNU6-774P, RNU6-775P, RNU6-777P, RNU6-781P, RNU6-784P, RNU6-789P, RNU6-793P, RNU6-795P, RNU6-796P, RNU6-797P,
RNU6-798P, RNU6-8, RNU6-800P, RNU6-806P, RNU6-813P, RNU6-821P, RNU6-826P, RNU6-833P, RNU6-837P, RNU6-838P, RNU6-841P, RNU6-842P, RNU6-849P, RNU6-84P, RNU6-859P, RNU6-85P, RNU6-864P, RNU6-869P, RNU6-874P, RNU6-879P, RNU6-87P, RNU6-883P, RNU6-884P, RNU6-88P, RNU6-891P,
RNU6-897P, RNU6-89P, RNU6-9, RNU6-908P, RNU6-909P, RNU6-90P, RNU6-910P, RNU6-911P, RNU6-914P, RNU6-915P, RNU6-918P, RNU6-919P, RNU6-91P, RNU6-920P, RNU6-921P, RNU6-922P, RNU6-924P, RNU6-925P, RNU6-926P, RNU6-927P, RNU6-929P, RNU6-92P, RNU6-933P, RNU6-937P, RNU6-943P,
RNU6-946P, RNU6-947P, RNU6-950P, RNU6-951P, RNU6-952P, RNU6-953P, RNU6-954P, RNU6-960P, RNU6-968P, RNU6-972P, RNU6-975P, RNU6-978P, RNU6-97P, RNU6-990P, RNU6-991P, RNU6-992P, RNU6-993P, RNU6-995P, RNU6-999P, RNU6ATAC, RNU6ATAC11P, RNU6ATAC12P, RNU6ATAC14P, RNU6ATAC19P, RNU6ATAC21P,
RNU6ATAC29P, RNU6ATAC2P, RNU6ATAC31P, RNU6ATAC32P, RNU6ATAC33P, RNU6ATAC34P, RNU6ATAC36P, RNU6ATAC39P, RNU7-1, RNU7-105P, RNU7-107P, RNU7-10P, RNU7-11P, RNU7-120P, RNU7-121P, RNU7-123P, RNU7-124P, RNU7-134P, RNU7-136P, RNU7-140P, RNU7-141P, RNU7-143P, RNU7-148P, RNU7-155P, RNU7-156P,
RNU7-160P, RNU7-169P, RNU7-174P, RNU7-194P, RNU7-195P, RNU7-20P, RNU7-23P, RNU7-26P, RNU7-27P, RNU7-30P, RNU7-35P, RNU7-38P, RNU7-51P, RNU7-54P, RNU7-55P, RNU7-59P, RNU7-60P, RNU7-65P, RNU7-6P, RNU7-70P, RNU7-74P, RNU7-79P, RNU7-7P, RNU7-80P, RNU7-81P,
RNU7-84P, RNU7-88P, RNU7-8P, RNU7-90P, RNU7-96P, RNU7-97P, RNVU1-14, RNVU1-15, RNVU1-18, RNVU1-19, RNVU1-2, RNVU1-21, RNVU1-22, RNVU1-23, RNVU1-26, RNVU1-27, RNVU1-28, RNVU1-2A, RNVU1-3, RNVU1-31, RNVU1-33, RNVU1-34, RNVU1-4, RNVU1-6, RNVU1-7,
RNY1, RNY1P1, RNY1P10, RNY1P11, RNY1P15, RNY1P16, RNY1P3, RNY1P5, RNY1P9, RNY3, RNY3P1, RNY3P11, RNY3P2, RNY3P7, RNY4, RNY4P14, RNY4P16, RNY4P20, RNY4P37, RNY4P7, RNY4P9, RO60, ROBO1, ROBO2, ROBO3,
ROBO4, ROCK1, ROCK1P1, ROCK2, ROGDI, ROM1, ROMO1, ROPN1B, ROPN1L, ROR1, ROR1-AS1, ROR2, RORA, RORA-AS1, RORB, RORC, ROS1, ROSSALIND, RP1, RP1L1, RP2, RP9, RP9P, RPA1, RPA2,
RPA3, RPAIN, RPAP1, RPAP2, RPAP3, RPE, RPE65, RPEL1, RPF1, RPF2, RPGR, RPGRIP1, RPGRIP1L, RPH3A, RPH3AL, RPH3AL-AS1, RPIA, RPL10, RPL10A, RPL10AP12, RPL10AP4, RPL10P15, RPL10P5, RPL10P7, RPL10P8,
RPL11, RPL11P3, RPL11P4, RPL11P5, RPL12, RPL12P12, RPL12P23, RPL12P25, RPL12P3, RPL12P46, RPL13, RPL13A, RPL13AP11, RPL13AP17, RPL13AP20, RPL13AP22, RPL13AP26, RPL13AP27, RPL13P, RPL13P2, RPL13P5, RPL14, RPL14P3, RPL15, RPL15P1,
RPL15P11, RPL15P13, RPL15P20, RPL17, RPL17-C18orf32, RPL17P16, RPL17P19, RPL17P23, RPL17P30, RPL17P41, RPL18, RPL18A, RPL18AP14, RPL18AP4, RPL18AP5, RPL18P10, RPL18P4, RPL19, RPL19P1, RPL19P14, RPL19P17, RPL19P3, RPL19P4, RPL21, RPL21P103,
RPL21P112, RPL21P116, RPL21P119, RPL21P122, RPL21P123, RPL21P126, RPL21P18, RPL21P19, RPL21P2, RPL21P25, RPL21P29, RPL21P31, RPL21P42, RPL21P46, RPL21P50, RPL21P57, RPL21P63, RPL21P78, RPL21P82, RPL21P87, RPL21P91, RPL21P92, RPL21P93, RPL21P96, RPL22,
RPL22L1, RPL22P19, RPL22P3, RPL23, RPL23A, RPL23AP11, RPL23AP15, RPL23AP18, RPL23AP21, RPL23AP5, RPL23AP6, RPL23AP65, RPL23AP66, RPL23AP7, RPL23AP71, RPL23AP77, RPL23AP79, RPL23AP8, RPL23AP82, RPL23AP94, RPL23P3, RPL24, RPL26, RPL26L1, RPL26L1-AS1,
RPL26P10, RPL26P13, RPL26P22, RPL26P29, RPL26P5, RPL26P8, RPL26P9, RPL27, RPL27A, RPL27AP5, RPL27P11, RPL28, RPL29, RPL29P34, RPL3, RPL30, RPL30P12, RPL30P3, RPL30P5, RPL30P6, RPL30P9, RPL31, RPL31P15, RPL31P23, RPL31P24,
RPL31P25, RPL31P28, RPL31P29, RPL31P36, RPL31P38, RPL31P4, RPL31P43, RPL31P46, RPL31P58, RPL31P7, RPL32, RPL32P13, RPL32P22, RPL32P23, RPL32P26, RPL32P27, RPL32P3, RPL32P30, RPL32P6, RPL34, RPL34-DT, RPL34P10, RPL34P12, RPL34P18, RPL34P23,
RPL34P29, RPL34P5, RPL34P6, RPL35, RPL35A, RPL35AP, RPL35AP17, RPL35AP26, RPL35AP29, RPL35AP3, RPL35P1, RPL35P3, RPL35P5, RPL36, RPL36A, RPL36A-HNRNPH2, RPL36AL, RPL36AP14, RPL36AP21, RPL36AP27, RPL36AP35, RPL36AP37, RPL36AP41, RPL36AP46, RPL36AP47

Factor: SMARCA4 (SWI/SNF related BAF chromatin remodeling complex subunit ATPase 4)
